Cell type: Forebrain cell, Brain
Species: Homo sapiens
Database: CellMarker 2.0
Papers: Identification of Embryonic Neural Plate Border Stem Cells and Their Generation by Direct Reprogramming from Adult Human Blood Cells. Cell stem cell 2019 (PMID 30581079) | FGF-MAPK signaling regulates human deep-layer corticogenesis. Stem cell reports 2021 (PMID 33836146)
Tissue: Brain
Condition: normal

Marker genes (3):
- EMX1 (empty spiracles homeobox 1): experiment (PMID 30581079)
- FOXG1 (forkhead box G1): experiment (PMID 30581079)
- OTX2 (orthodenticle homeobox 2): experiment (PMID 33836146)
